Organism: Drosophila melanogaster
Source: Gene Ontology annotations
Aspect: biological process
Evidence codes: IEA electronic annotation

Genes annotated directly (2):
- Mpcp2: involved in, IEA
- Mpcp1: involved in, IEA

GO term: mitochondrial phosphate ion transmembrane transport
The process in which a phosphate ion is transported across a mitochondrial membrane, into or out of the mitochondrion.
Identifier: GO:1990547
Parent terms: is a phosphate ion transmembrane transport
